Relations of Homo sapiens RNA5S16 in curated interaction databases, through Pathway Commons

RNA5S16 interacts with TRIM25 (BioGRID) [PMID 29117863].